Organism: Homo sapiens
Source: miEAA, miRTarBase mature

microRNAs (62):
hsa-miR-3614-5p, hsa-miR-887-5p, hsa-miR-3913-5p, hsa-miR-221-3p, hsa-miR-7160-5p, hsa-miR-26b-5p, hsa-miR-3145-3p, hsa-miR-450a-1-3p, hsa-miR-6893-5p, hsa-miR-181a-5p, hsa-miR-548l, hsa-miR-6513-5p, hsa-miR-511-5p, hsa-miR-6788-5p, hsa-miR-6500-3p, hsa-miR-498-5p, hsa-miR-4685-5p, hsa-miR-6741-3p, hsa-miR-6890-3p, hsa-miR-4421, hsa-miR-6849-5p, hsa-miR-485-5p, hsa-miR-4722-5p, hsa-miR-4478, hsa-miR-940,
hsa-miR-6884-5p, hsa-miR-6836-3p, hsa-miR-3122, hsa-miR-6748-3p, hsa-miR-7113-5p, hsa-miR-4638-5p, hsa-miR-5002-5p, hsa-miR-431-5p, hsa-miR-6837-5p, hsa-miR-6808-5p, hsa-miR-4279, hsa-miR-6829-3p, hsa-miR-376b-5p, hsa-miR-4772-3p, hsa-miR-488-3p, hsa-miR-3681-5p, hsa-miR-4635, hsa-miR-1976, hsa-miR-1304-3p, hsa-miR-4649-3p, hsa-miR-5571-5p, hsa-miR-30c-1-3p, hsa-miR-5001-3p, hsa-miR-1307-3p, hsa-miR-376c-5p,
hsa-miR-665, hsa-miR-3929, hsa-miR-30c-2-3p, hsa-miR-6823-5p, hsa-miR-4284, hsa-miR-3201, hsa-miR-6791-3p, hsa-miR-4791, hsa-miR-6778-3p, hsa-miR-34b-3p, hsa-miR-4768-3p, hsa-miR-5699-3p

microRNA set: PCDHA6
